non-canonical NF-kappaB signal transduction
Danio rerio, Gene Ontology annotations

An intracellular signaling cassette characterized by the NIK-dependent processing and activation of NF-kappaB. Begins with activation of the NF-kappaB-inducing kinase (NIK), which in turn phosphorylates and activates IkappaB kinase alpha (IKKalpha). IKKalpha phosphorylates the NF-kappa B2 protein (p100) leading to p100 processing and release of an active NF-kappaB (p52). The non-canonical NF-kappaB signaling pathway is generally activated by ligands of the TNF receptor superfamily, including lymphotoxin beta (LTB), CD40, OX40, RANK, TWEAK and B cell-activating factor (BAFF).

Identifier: GO:0038061
Synonyms: NIK-IKK kinase cascade; NIK-IKK signaling pathway; NIK-IKK-alpha cascade; NIK/NF-kappaB cascade; NIK/NF-kappaB signal transduction; NIK/NF-kappaB signaling
Parent terms: is a intracellular signaling cassette
Aspect: biological process
Evidence codes: IBA biological aspect of ancestor; IEA electronic annotation; TAS traceable author statement

Genes annotated directly (4):
- rela (RELA proto-oncogene, NF-kB subunit a): involved in, IBA
- tab1 (TGF-beta activated kinase 1/MAP3K7 binding protein 1): acts upstream of or within, TAS PMID:29444433
- map3k14a (mitogen-activated protein kinase kinase kinase 14a): involved in, IEA
- traf6 (TNF receptor-associated factor 6): acts upstream of or within, TAS PMID:29444433
